# gonad primordium

Organism: Mus musculus
Source: Alliance of Genome Resources curated wild-type expression
Aspect: anatomical structure

Genes expressed here (133):
- Aard (alanine and arginine rich domain containing protein): (TS17, RT-PCR) PMID:17486547; (TS18, RT-PCR) PMID:15533830
- Adamts19 (ADAM metallopeptidase with thrombospondin type 1 motif 19): (TS18, RT-PCR) PMID:15533830
- Aldh1a1 (aldehyde dehydrogenase family 1, subfamily A1): (TS17, immunohistochemistry) PMID:32494737
- Aldh1a2 (aldehyde dehydrogenase family 1, subfamily A2): (TS17, immunohistochemistry) PMID:32494737
- Amh (anti-Mullerian hormone): (TS17, RNase protection) PMID:7600978; (TS18, RNase protection) PMID:7600978
- Anxa11 (annexin A11): (TS17, RNA in situ) PMID:16127703
- Atrx (ATRX, chromatin remodeler): (TS18, RNA in situ) PMID:21672208
- Bmp2 (bone morphogenetic protein 2): (TS17, RNA in situ) PMID:15162500; (TS18, RT-PCR) PMID:15533830
- Bmp4 (bone morphogenetic protein 4): (TS17, RNA in situ) PMID:12971989
- Boc (BOC cell adhesion associated, oncogene regulated): (TS17, RNA in situ) PMID:11891987
- Casp3 (caspase 3): (TS17, immunohistochemistry) PMID:35119382
- Cbln1 (cerebellin 1 precursor protein): (TS18, RT-PCR) PMID:15533830; (TS18, RNA in situ) PMID:18391535
- Cbln4 (cerebellin 4 precursor protein): (TS18, RT-PCR) PMID:15533830; (TS17, RNA in situ); 1 more
- Ccdc182 (coiled-coil domain containing 182): (TS18, RNA in situ) PMID:19301398; (TS17, RT-PCR) PMID:19301398
- Cd34 (CD34 antigen): (TS17, RNA in situ)
- Cdh11 (cadherin 11): (TS18, RT-PCR) PMID:15533830
- Cdon (cell adhesion associated, oncogene regulated): (TS17, RNA in situ) PMID:10974670
- Col2a1 (collagen, type II, alpha 1): (TS18, RT-PCR) PMID:15533830
- Col3a1 (collagen, type III, alpha 1): (TS17, RNA in situ)
- Col9a3 (collagen, type IX, alpha 3): (TS18, RT-PCR) PMID:15533830
- Cxcl12 (C-X-C motif chemokine ligand 12): (TS17, RNA in situ)
- Cyp11a1 (cytochrome P450, family 11, subfamily a, polypeptide 1): (TS18, RNA in situ) PMID:8058073; (TS16, RNA in situ) PMID:15581876
- Cyp19a1 (cytochrome P450, family 19, subfamily a, polypeptide 1): (TS17, RT-PCR) PMID:7958412
- Cyp26b1 (cytochrome P450, family 26, subfamily b, polypeptide 1): (TS18, RT-PCR) PMID:15533830
- Ddx3x (DEAD box helicase 3, X-linked): (TS17, RT-PCR) PMID:16728723
- Ddx3y (DEAD box helicase 3, Y-linked): (TS17, RT-PCR) PMID:16728723
- Ddx4 (DEAD box helicase 4): (TS17, immunohistochemistry) PMID:26834021
- Dmrt1 (doublesex and mab-3 related transcription factor 1): (TS17, RNA in situ) PMID:10640721
- Dnmt1 (DNA methyltransferase 1): (TS18, RT-PCR) PMID:31530896
- Dnmt3a (DNA methyltransferase 3A): (TS18, RT-PCR) PMID:31530896
- Dnmt3b (DNA methyltransferase 3B): (TS18, RT-PCR) PMID:31530896
- Dsp (desmoplakin): (TS17, RT-PCR) PMID:35119382
- Dtna (dystrobrevin alpha): (TS18, RT-PCR) PMID:15533830
- Egr1 (early growth response 1): (TS17, RNA in situ) PMID:7609158
- Emx2 (empty spiracles homeobox 2): (TS18, RT-PCR) PMID:15533830; (TS17, RNA in situ)
- Etnk2 (ethanolamine kinase 2): (TS17, RNA in situ) PMID:15161093
- Fgf9 (fibroblast growth factor 9): (TS18, RT-PCR) PMID:15533830
- Fgfr2 (fibroblast growth factor receptor 2): (TS18, RT-PCR) PMID:15533830
- Fn1 (fibronectin 1): (TS17, immunohistochemistry) PMID:9810706
- Foxp2 (forkhead box P2): (TS17, RNA in situ)
- Fst (follistatin): (TS18, RT-PCR) PMID:15533830
- Fut4 (fucosyltransferase 4): (TS17, immunohistochemistry) PMID:6113181
- Gadd45g (growth arrest and DNA-damage-inducible 45 gamma): (TS17, RT-PCR) PMID:23516551; (TS18, RT-PCR) PMID:23516551
- Gask1b (golgi associated kinase 1B): (TS17, RNA in situ) PMID:18956345
- Gata2 (GATA binding protein 2): (TS18, RT-PCR) PMID:15533830
- Gata4 (GATA binding protein 4): (TS18, RT-PCR) PMID:15533830
- Gcna (germ cell nuclear acidic protein): (TS18, immunohistochemistry) PMID:8200475
- Gng2 (guanine nucleotide binding protein (G protein), gamma 2): (TS17, RNA in situ)
- Gria4 (glutamate receptor, ionotropic, AMPA4 (alpha 4)): (TS17, RNA in situ)
- Gstm6 (glutathione S-transferase, mu 6): (TS17, RT-PCR) PMID:19098141
- Gulp1 (GULP, engulfment adaptor PTB domain containing 1): (TS17, RNA in situ)
- Hhip (Hedgehog-interacting protein): (TS18, RT-PCR) PMID:15533830
- Hoxb8 (homeobox B8): (TS16, RT-PCR) PMID:29973370
- Hoxd11 (homeobox D11): (TS18, RNA in situ) PMID:9342041
- Hoxd12 (homeobox D12): (TS18, RNA in situ) PMID:9342041
- Hoxd13 (homeobox D13): (TS18, RNA in situ) PMID:9342041
- Hoxd9 (homeobox D9): (TS17, RNA in situ) PMID:2569970
- Hs6st1 (heparan sulfate 6-O-sulfotransferase 1): (TS16, RNA in situ) PMID:15499561; (TS17, RNA in situ) PMID:15499561
- Hs6st2 (heparan sulfate 6-O-sulfotransferase 2): (TS16, RNA in situ) PMID:15499561; (TS17, RNA in situ) PMID:15499561
- Igf1 (insulin-like growth factor 1): (TS17, RT-PCR) PMID:14568566; (TS17, RNA in situ)
- Il2rg (interleukin 2 receptor, gamma chain): (TS17, RT-PCR) PMID:8626013
- Il4ra (interleukin 4 receptor, alpha): (TS17, RT-PCR) PMID:8626013
- Inha (inhibin alpha): (TS17, RNA in situ) PMID:7821227
- Inhbb (inhibin beta-B): (TS18, RNA in situ) PMID:7821227
- Kdr (kinase insert domain protein receptor): (TS18, knock-in reporter) PMID:20848132
- Kit (Kit proto-oncogene receptor tyrosine kinase): (TS18, RT-PCR) PMID:9058795; (TS17, RNA in situ) PMID:1713863
- Kitl (kit ligand): (TS17, immunohistochemistry) PMID:10364428
- Kpna2 (karyopherin subunit alpha 2): (TS17, RNA in situ)
- Lbx2 (ladybird homeobox 2): (TS17, RNA in situ) PMID:10473138
- Lef1 (lymphoid enhancer binding factor 1): (TS17, immunohistochemistry) PMID:36862551
- Lhx1 (LIM homeobox protein 1): (TS16, RNA in situ) PMID:10706291; (TS18, RT-PCR) PMID:10588871; 1 more
- Lhx9 (LIM homeobox protein 9): (TS18, RT-PCR) PMID:15533830; (TS17, RNA in situ) PMID:18391535
- Mak16 (MAK16 homolog): (TS17, RNA in situ)
- Mc2r (melanocortin 2 receptor): (TS18, RT-PCR) PMID:15533830
- Mga (MAX gene associated): (TS17, knock-in reporter) PMID:29066359
- Mro (maestro): (TS18, RT-PCR) PMID:15533830
- Ngfr (nerve growth factor receptor (TNFR superfamily, member 16)): (TS18, RT-PCR) PMID:15533830
- Nid2 (nidogen 2): (TS17, RNA in situ)
- Nr0b1 (nuclear receptor subfamily 0, group B, member 1): (TS18, RT-PCR) PMID:15533830
- Nr5a1 (nuclear receptor subfamily 5, group A, member 1): (TS17, immunohistochemistry) PMID:36862551; (TS18, immunohistochemistry) PMID:10654601; 4 more
- Nrg1 (neuregulin 1): (TS16, RNA in situ) PMID:8302832; (TS18, RNA in situ) PMID:8302832
- Pcna (proliferating cell nuclear antigen): (TS17, immunohistochemistry) PMID:35119382
- Pdgfa (platelet derived growth factor, alpha): (TS17, RNA in situ); (TS17, RNA in situ) PMID:21491542; 1 more
- Pdgfra (platelet derived growth factor receptor, alpha polypeptide): (TS18, RT-PCR) PMID:15533830
- Pecam1 (platelet/endothelial cell adhesion molecule 1): (TS18, immunohistochemistry) PMID:10654601
- Pitrm1 (pitrilysin metallepetidase 1): (TS17, RNA in situ) PMID:19877269
- Podxl (podocalyxin-like): (TS17, RNA in situ)
- Pou5f1 (POU domain, class 5, transcription factor 1): (TS17, RNA in situ)
- Prickle2 (prickle planar cell polarity protein 2): (TS17, RNA in situ)
- Prokr2 (prokineticin receptor 2): (TS18, RT-PCR) PMID:15533830
- Psd2 (pleckstrin and Sec7 domain containing 2): (TS17, RNA in situ)
- Ptk2 (PTK2 protein tyrosine kinase 2): (TS17, RT-PCR) PMID:20737507; (TS17, RNA in situ) PMID:20737507
- Ptk2b (PTK2 protein tyrosine kinase 2 beta): (TS17, RT-PCR) PMID:20737507
- Ptn (pleiotrophin): (TS17, RNA in situ)
- Ptp4a2 (protein tyrosine phosphatase 4a2): (TS17, RNA in situ)
- Ptprv (protein tyrosine phosphatase receptor type V): (TS17, knock-in reporter) PMID:15042706; (TS17, RNA in situ) PMID:18391535
- Qki (quaking, KH domain containing RNA binding): (TS18, RT-PCR) PMID:15533830
- Rdh5 (retinol dehydrogenase 5): (TS18, RNA in situ) PMID:9539749
- Resf1 (retroelement silencing factor 1): (TS17, RNA in situ) PMID:15861396
- Rhox6 (reproductive homeobox 6): (TS17, RNase protection) PMID:10864470
- Rhox9 (reproductive homeobox 9): (TS17, RNase protection) PMID:10864470
- Sall4 (spalt like transcription factor 4): (TS17, RNA in situ)
- Scarb1 (scavenger receptor class B, member 1): (TS18, RT-PCR) PMID:15533830
- Serpinb6b (serine (or cysteine) peptidase inhibitor, clade B, member 6b): (TS18, RNA in situ) PMID:18391535
- Serpine2 (serine (or cysteine) peptidase inhibitor, clade E, member 2): (TS18, RT-PCR) PMID:15533830
- Slit2 (slit guidance ligand 2): (TS18, RNA in situ) PMID:10349621
- Smoc1 (SPARC related modular calcium binding 1): (TS18, RNA in situ) PMID:19842175; (TS17, RT-PCR) PMID:19842175
- Smoc2 (SPARC related modular calcium binding 2): (TS17, RT-PCR) PMID:19842175
- Sostdc1 (sclerostin domain containing 1): (TS18, RT-PCR) PMID:15533830
- Sox11 (SRY (sex determining region Y)-box 11): (TS17, RT-PCR) PMID:28118982
- Sox12 (SRY (sex determining region Y)-box 12): (TS17, RT-PCR) PMID:28118982
- Sox4 (SRY (sex determining region Y)-box 4): (TS17, RT-PCR) PMID:28118982
- Sox9 (SRY (sex determining region Y)-box 9): (TS18, RNA in situ) PMID:8782821; (TS18, RT-PCR) PMID:15533830; 1 more
- Sparc (secreted acidic cysteine rich glycoprotein): (TS17, RNA in situ)
- Sprr2d (small proline-rich protein 2D): (TS18, RNA in situ) PMID:19301398
- Sry (sex determining region of Chr Y): (TS18, immunohistochemistry) PMID:21062860; (TS18, immunohistochemistry) PMID:15789443; 11 more
- Star (steroidogenic acute regulatory protein): (TS18, RT-PCR) PMID:15533830
- Sycp3 (synaptonemal complex protein 3): (TS17, immunohistochemistry) PMID:26834021
- Tbp (TATA box binding protein): (TS17, RT-PCR) PMID:8626013
- Tbx18 (T-box18): (TS17, RNA in situ) PMID:11118889
- Tbx2 (T-box 2): (TS17, RNA in situ) PMID:22223620
- Tbx3 (T-box 3): (TS17, RNA in situ) PMID:22223620
- Tcf21 (transcription factor 21): (TS18, RT-PCR) PMID:15533830
- Tet1 (tet methylcytosine dioxygenase 1): (TS18, RT-PCR) PMID:31530896
- Tet2 (tet methylcytosine dioxygenase 2): (TS18, RT-PCR) PMID:31530896
- Tet3 (tet methylcytosine dioxygenase 3): (TS18, RT-PCR) PMID:31530896
- Tmem184a (transmembrane protein 184a): (TS17, RT-PCR) PMID:17616727
- Vnn1 (vanin 1): (TS18, RT-PCR) PMID:15533830
- Wee1 (WEE 1 homolog 1 (S. pombe)): (TS17, RNA in situ)
- Wnt4 (WNT family member 4): (TS17, RNA in situ) PMID:21491542; (TS17, RNA in situ); 1 more
- Wnt5a (WNT family member 5A): (TS18, RNA in situ) PMID:10021340; (TS18, RT-PCR) PMID:15533830
- Wt1 (WT1 transcription factor): (TS18, RT-PCR) PMID:15533830; (TS18, RT-PCR) PMID:22496664; 7 more
- Zfpm2 (zinc finger protein, multitype 2): (TS18, RT-PCR) PMID:15533830

Further genes annotated to more specific terms (52):
- 4930422N03Rik (RIKEN cDNA 4930422N03 gene)
- Bax (BCL2-associated X protein)
- Bcl2l1 (BCL2-like 1)
- Blm (Bloom syndrome, RecQ like helicase)
- Ccnb1 (cyclin B1)
- Cdh1 (cadherin 1)
- Ctnnb1 (catenin beta 1)
- Dazl (deleted in azoospermia-like)
- Dppa2 (developmental pluripotency associated 2)
- Dppa3 (developmental pluripotency-associated 3)
- Dppa4 (developmental pluripotency associated 4)
- Erg (ETS transcription factor)
- Esrrb (estrogen related receptor, beta)
- Fancd2 (Fanconi anemia, complementation group D2)
- Fos (Fos proto-oncogene, AP-1 transcription factor subunit)
- Gbx1 (gastrulation brain homeobox 1)
- Gdnf (glial cell line derived neurotrophic factor)
- Hpgds (hematopoietic prostaglandin D synthase)
- Hsp90aa1 (heat shock protein 90, alpha (cytosolic), class A member 1)
- Ifitm3 (interferon induced transmembrane protein 3)
- Itgb1 (integrin beta 1 (fibronectin receptor beta))
- Jun (Jun proto-oncogene, AP-1 transcription factor subunit)
- Krt8 (keratin 8)
- Lig1 (ligase I, DNA, ATP-dependent)
- Lrp4 (low density lipoprotein receptor-related protein 4)
- Lrrc34 (leucine rich repeat containing 34)
- Mki67 (antigen identified by monoclonal antibody Ki 67)
- Muc1 (mucin 1, transmembrane)
- Nanog (Nanog homeobox)
- Nanos3 (nanos C2HC-type zinc finger 3)
- Neil2 (nei like 2 (E. coli))
- Nr5a2 (nuclear receptor subfamily 5, group A, member 2)
- Parp3 (poly (ADP-ribose) polymerase family, member 3)
- Pgk1 (phosphoglycerate kinase 1)
- Piwil2 (piwi-like RNA-mediated gene silencing 2)
- Prdm1 (PR domain containing 1, with ZNF domain)
- Rad51 (RAD51 recombinase)
- Rif1 (replication timing regulatory factor 1)
- Rspo1 (R-spondin 1)
- Smad1 (SMAD family member 1)
- Smad2 (SMAD family member 2)
- Smad5 (SMAD family member 5)
- Smad9 (SMAD family member 9)
- Stc1 (stanniocalcin 1)
- Tex14 (testis expressed gene 14 intercellular bridge forming factor)
- Tfap2c (transcription factor AP-2, gamma)
- Trp63 (transformation related protein 63)
- Usp9x (ubiquitin specific peptidase 9, X chromosome)
- Utf1 (undifferentiated embryonic cell transcription factor 1)
- Wdr5 (WD repeat domain 5)
- Xist (inactive X specific transcripts)
- Zfp148 (zinc finger protein 148)

Identifier: EMAPA:16857
Parent terms: part of reproductive system
Child terms with annotated genes: primordial germ cell of gonad (61); gonad primordium mesenchyme (5); coelomic epithelium of gonad primordium (2)
